iron ion transmembrane transport
Xenopus laevis, Gene Ontology annotations

A process in which an iron ion is transported from one side of a membrane to the other by means of some agent such as a transporter or pore.

Identifier: GO:0034755
Synonyms: iron ion membrane transport; transmembrane iron transport
Parent terms: is a iron ion transport; is a monoatomic cation transmembrane transport
Child terms with annotated genes: iron import into the mitochondrion (2)
Aspect: biological process
Evidence codes: IEA electronic annotation

Genes annotated directly (3):
- slc40a1.L (solute carrier family 40 (iron-regulated transporter), member 1 L homeolog): acts upstream of or within, IEA
- slc40a1.S (solute carrier family 40 (iron-regulated transporter), member 1 S homeolog): acts upstream of or within, IEA
- scara5.S (scavenger receptor class A member 5 S homeolog): acts upstream of or within, IEA

Further genes annotated to more specific terms (2):
slc25a37.L, slc25a37.S
